microRNA set: ARHGEF2
Species: Homo sapiens
Database: miEAA, NPInter mature

microRNAs (10):
hsa-miR-376a-3p hsa-miR-876-5p hsa-miR-4306 hsa-miR-670-5p hsa-miR-744-3p hsa-miR-877-3p hsa-miR-3167 hsa-miR-185-3p hsa-miR-4644 hsa-miR-376b-3p
